Ino80 complex
Dictyostelium discoideum, Gene Ontology annotations

A multisubunit protein complex that contains the Ino80p ATPase; exhibits chromatin remodeling activity.

Identifier: GO:0031011
Synonyms: INO80 chromatin remodeling complex
Parent terms: is a INO80-type complex; part of nuclear chromosome
Aspect: cellular component
Evidence codes: IBA biological aspect of ancestor; IEA electronic annotation; ISS sequence or structural similarity

Genes annotated directly (9):
- arpG (actin related protein 8): part of, IBA
- DDB_G0273549 (hypothetical protein): part of, IEA; IBA
- DDB_G0273415 (hypothetical protein): part of, IEA; IBA
- rvb2 (AAA ATPase domain-containing protein): part of, ISS; IBA
- rvb1 (AAA ATPase domain-containing protein): part of, ISS; IBA
- arpE (actin related protein 5): part of, IBA
- DDB_G0280119 (hypothetical protein): part of, IEA
- ino80 (CHR group protein): part of, ISS; IBA; IEA
- DDB_G0269000 (hypothetical protein): part of, IEA; IBA
